GO term: guanylate cyclase complex, soluble
Species: Sus scrofa
Database: Gene Ontology annotations
Description: Complex that possesses guanylate cyclase activity and is not bound to a membrane.
Identifier: GO:0008074
Parent terms: is a catalytic complex; part of cytosol
Aspect: cellular component
Evidence codes: IEA electronic annotation

Genes annotated directly (1):
- GUCY1B1 (guanylate cyclase 1 soluble subunit beta 1): part of, IEA
